# regulation of neural precursor cell proliferation

Organism: Danio rerio
Source: FishEnrichr library Phenotype GeneRIF
Set type: genes linked to the term through PubMed papers that mention both

Genes (19):
six3b, foxi1, gna12a, disc1, asb11, lmo4b, gna13a, smad3b, dla, neurog1, foxd3, nes, smad3a, adgrg1, pax8, rax, sox10, mir125b-1, zic1
